Regulator (lncRNA or gene): RSU1P2 (Ras suppressor protein 1 pseudogene 2)
Species: Homo sapiens
Database: LncTarD

Positively regulated targets (1):
- MYC (MYC proto-oncogene, bHLH transcription factor): Cervical cancer, ceRNA(let-7a), tumorigenesis(+); PMID 27487126
